Pongo abelii: curated Gene Ontology annotations (part 18 of 20)
Source: UniProt-GOA
Evidence codes: IC inferred by curator; IDA direct assay; ISS sequence or structural similarity; NAS non-traceable author statement; ND no data

histone deacetylase binding (molecular function, GO:0042826)
- MEF2A: enables, ISS

histone decrotonylase activity (molecular function, GO:0160009)
- HDAC3: enables, ISS
- HDAC1: enables, ISS

histone demethylase activity (molecular function, GO:0032452)
- JMJD6: enables, ISS

histone isonicotinyllysine deisonicotinylase activity (molecular function, GO:0140229)
- HDAC3: enables, ISS

histone methacryllysine demethacrylase activity (molecular function, GO:0140219)
- SIRT2: enables, ISS

histone reader activity (molecular function, GO:0140566)
- STK38: enables, ISS

holo-[acyl-carrier-protein] synthase activity (molecular function, GO:0008897)
- AASDHPPT: enables, ISS

homogentisate 1,2-dioxygenase activity (molecular function, GO:0004411)
- HGD (Homogentisate 1,2-dioxygenase): enables, ISS

hyalurononglucosaminidase activity (molecular function, GO:0004415)
- HYAL3: enables, ISS

hydro-lyase activity (molecular function, GO:0016836)
- L3HYPDH (Trans-L-3-hydroxyproline dehydratase): enables, ISS

hydrolase activity (molecular function, GO:0016787)
- CMBL: enables, ISS
- HINT1: enables, ISS

hydroxyacid-oxoacid transhydrogenase activity (molecular function, GO:0047988)
- ADHFE1: enables, ISS

hydroxymethylglutaryl-CoA lyase activity (molecular function, GO:0004419)
- HMGCL: enables, ISS

hydroxymethylglutaryl-CoA reductase (NADPH) activity (molecular function, GO:0004420)
- HMGCR: enables, ISS

hydroxymethylglutaryl-CoA synthase activity (molecular function, GO:0004421)
- HMGCS1: enables, ISS

hydroxytrimethyllysine aldolase activity (molecular function, GO:0120567)
- SHMT1: enables, ISS

identical protein binding (molecular function, GO:0042802)
- LNPK: enables, ISS
- TGFB3: enables, ISS
- IVD: enables, ISS
- SLC25A12: enables, ISS
- NUDT21: enables, ISS
- TXNRD1: enables, ISS
- AGR2: enables, ISS
- ACADSB: enables, ISS
- MMUT: enables, ISS
- ATL1: enables, ISS
- SNCA: enables, ISS
- KCNK1: enables, ISS
- NT5C2: enables, ISS
- CYBRD1: enables, ISS
- GAD1: enables, ISS
- ATP5IF1: enables, ISS
- DHRS4: enables, ISS

importin-alpha family protein binding (molecular function, GO:0061676)
- TPX2: enables, ISS
- DHX9: enables, ISS

inorganic diphosphate phosphatase activity (molecular function, GO:0004427)
- PPA1: enables, ISS

inositol bisphosphate phosphatase activity (molecular function, GO:0016312)
- MTMR7: enables, ISS
- MINPP1: enables, ISS

inositol hexakisphosphate 1-kinase activity (molecular function, GO:0052723)
- PPIP5K1: enables, ISS
- PPIP5K2: enables, ISS

inositol hexakisphosphate 3-phosphatase activity (molecular function, GO:0016158)
- MINPP1: enables, ISS

inositol hexakisphosphate 4-phosphatase activity (molecular function, GO:0008707)
- MINPP1: enables, ISS

inositol hexakisphosphate 5-kinase activity (molecular function, GO:0000832)
- PPIP5K1: enables, ISS
- PPIP5K2: enables, ISS

inositol hexakisphosphate kinase activity (molecular function, GO:0000828)
- PPIP5K1: enables, ISS

inositol hexakisphosphate phosphatase activity (molecular function, GO:0004446)
- MINPP1: enables, ISS

inositol monophosphate 1-phosphatase activity (molecular function, GO:0008934)
- IMPA1: enables, ISS

inositol monophosphate 3-phosphatase activity (molecular function, GO:0052832)
- IMPA1: enables, ISS

inositol monophosphate 4-phosphatase activity (molecular function, GO:0052833)
- IMPA1: enables, ISS

inositol monophosphate phosphatase activity (molecular function, GO:0052834)
- IMPA1: enables, ISS

inositol oxygenase activity (molecular function, GO:0050113)
- MIOX: enables, ISS

inositol pentakisphosphate phosphatase activity (molecular function, GO:0052827)
- MINPP1: enables, ISS

inositol trisphosphate phosphatase activity (molecular function, GO:0046030)
- MINPP1: enables, ISS

inositol-1,3,4,5,6-pentakisphosphate 3-phosphatase activity (molecular function, GO:0030351)
- MINPP1: enables, ISS

inositol-1,3,4,5,6-pentakisphosphate kinase activity (molecular function, GO:0000827)
- PPIP5K1: enables, ISS
- PPIP5K2: enables, ISS

inositol-1,3,4-trisphosphate 4-phosphatase activity (molecular function, GO:0017161)
- INPP4B (Type II inositol 3,4-bisphosphate 4-phosphatase): enables, ISS

inositol-1,4,5,6-tetrakisphosphate 6-phosphatase activity (molecular function, GO:0030352)
- MINPP1: enables, ISS

inositol-3,4-bisphosphate 4-phosphatase activity (molecular function, GO:0052828)
- INPP4B: enables, ISS

insulin-like growth factor binding (molecular function, GO:0005520)
- IGF1R: enables, ISS
- DKFZp469I0618: enables, ISS

integrin binding (molecular function, GO:0005178)
- ILK: enables, ISS
- FGF1: enables, ISS
- FBLN5: enables, ISS

integrin binding involved in cell-matrix adhesion (molecular function, GO:0098640)
- ITGB1: enables, ISS

interleukin-1 binding (molecular function, GO:0019966)
- TRIM16: enables, ISS

intermediate filament binding (molecular function, GO:0019215)
- MTM1: enables, ISS

intracellularly ATP-gated chloride channel activity (molecular function, GO:0005260)
- CFTR: enables, ISS

intracellularly cGMP-activated cation channel activity (molecular function, GO:0005223)
- AQP1: enables, ISS

intramolecular oxidoreductase activity, transposing C=C bonds (molecular function, GO:0016863)
- EHHADH: enables, ISS

inward rectifier potassium channel activity (molecular function, GO:0005242)
- KCNJ6: enables, ISS

iodotyrosine deiodinase activity (molecular function, GO:0140616)
- IYD: enables, ISS

iron chaperone activity (molecular function, GO:0034986)
- DPH3: enables, ISS

iron ion binding (molecular function, GO:0005506)
- FBXL5: enables, ISS
- FTL: enables, ISS
- ALOX15: enables, ISS

iron ion transmembrane transporter activity (molecular function, GO:0005381)
- SLC39A14: enables, ISS

isocitrate dehydrogenase (NAD+) activity (molecular function, GO:0004449)
- IDH3A (Isocitrate dehydrogenase [NAD] subunit alpha, mitochondrial): enables, ISS

isocitrate dehydrogenase (NADP+) activity (molecular function, GO:0004450)
- IDH1: enables, ISS

isopentenyl-diphosphate delta-isomerase activity (molecular function, GO:0004452)
- IDI1: enables, ISS

kainate selective glutamate receptor activity (molecular function, GO:0015277)
- GRIA2: enables, ISS

ketoreductase activity (molecular function, GO:0045703)
- AKR1C3: enables, ISS

ketosteroid monooxygenase activity (molecular function, GO:0047086)
- AKR1C3: enables, ISS

kinase activator activity (molecular function, GO:0019209)
- EEF1A1: enables, ISS

kinase activity (molecular function, GO:0016301)
- NME1: enables, ISS (has input L-threonine residue; has output O-phosphonato-L-threonine(2-) residue; has input L-serine residue; has output O-phospho-L-serine(2-) residue)
- ACAD11: enables, ISS
- NME2: enables, ISS (has input L-threonine residue; has output O-phosphonato-L-threonine(2-) residue; has input L-serine residue; has output O-phospho-L-serine(2-) residue)

kinase binding (molecular function, GO:0019900)
- MOB4: enables, ISS
- CHP1: enables, ISS

kinesin binding (molecular function, GO:0019894)
- MAP7D2: enables, ISS

lamin binding (molecular function, GO:0005521)
- SHMT1: enables, ISS

leak channel activity (molecular function, GO:0022840)
- PANX1: enables, ISS
- SLC7A11: enables, ISS

leucine-tRNA ligase activity (molecular function, GO:0004823)
- LARS1: enables, ISS

leukotriene-B4 20-monooxygenase activity (molecular function, GO:0050051)
- DKFZp469M2229: enables, ISS

ligand-gated channel activity (molecular function, GO:0022834)
- KCNK1: enables, ISS

ligand-gated monoatomic cation channel activity (molecular function, GO:0099094)
- GRIA2: enables, ISS

linoleate 13S-lipoxygenase activity (molecular function, GO:0016165)
- ALOX15: enables, ISS

lipopolysaccharide binding (molecular function, GO:0001530)
- GBP1: enables, ISS

lithium ion binding (molecular function, GO:0031403)
- IMPA1: enables, ISS

lithium:proton antiporter activity (molecular function, GO:0010348)
- SLC9B2: enables, ISS

long-chain (3S)-3-hydroxyacyl-CoA dehydrogenase (NAD+) activity (molecular function, GO:0016509)
- EHHADH: enables, ISS

long-chain fatty acid transmembrane transporter activity (molecular function, GO:0005324)
- UCP2: enables, ISS

long-chain fatty acid-CoA ligase activity (molecular function, GO:0004467)
- ACSL3: enables, ISS

long-chain fatty acyl-CoA hydrolase activity (molecular function, GO:0052816)
- DESI2: enables, ISS

long-chain fatty aldehyde dehydrogenase (NAD+) activity (molecular function, GO:0050061)
- ALDH3A2: enables, ISS

lysine N-methyltransferase activity (molecular function, GO:0016278)
- CSKMT: enables, ISS

lysophosphatidic acid binding (molecular function, GO:0035727)
- TPP1: enables, ISS

lysophosphatidic acid phosphatase activity (molecular function, GO:0052642)
- ACP3: enables, ISS
- ACP6: enables, ISS

mRNA 3'-UTR AU-rich region binding (molecular function, GO:0035925)
- CPEB1: enables, ISS
- NUDT21: enables, ISS

mRNA 3'-UTR binding (molecular function, GO:0003730)
- DDX5: enables, ISS
- CIRBP: enables, ISS
- PUM1: enables, ISS
- HNRNPA2B1: enables, ISS
- CRYZ: enables, ISS
- FMR1: enables, ISS
- IGF2BP2: enables, ISS

mRNA 5'-UTR binding (molecular function, GO:0048027)
- FMR1: enables, ISS
- IGF2BP2: enables, ISS

mRNA N6-methyladenosine dioxygenase activity (molecular function, GO:1990931)
- FTO: enables, ISS

mRNA binding (molecular function, GO:0003729)
- LUC7L3: enables, ISS
- TDRD7: enables, ISS
- METTL14: enables, ISS
- PKM: enables, ISS
- PPIE: enables, ISS
- NUDT21: enables, ISS
- CPSF6: enables, ISS
- FMR1: enables, ISS
- DHX9: enables, ISS

mRNA cap binding (molecular function, GO:0098808)
- EIF3D: enables, ISS

mRNA m(6)A methyltransferase activity (molecular function, GO:0001734)
- METTL14: NOT enables, ISS; enables, ISS

mRNA regulatory element binding translation repressor activity (molecular function, GO:0000900)
- CPEB1: enables, ISS

magnesium ion binding (molecular function, GO:0000287)
- FARSB: enables, ISS
- IDH3A: enables, ISS
- ILK: enables, ISS
- IMPA1: enables, ISS
- ENOSF1: enables, ISS
- SIK2: enables, ISS
- OXSR1: enables, ISS
- FARSA: enables, ISS
- NUAK2: enables, ISS
- GNAI1: enables, ISS
- AASDHPPT: enables, ISS
- PSPH: enables, ISS
- NUDT5: enables, ISS
- SRPK1: enables, ISS
- NUDT12: enables, ISS
- IDH1: enables, ISS
- RAN: enables, ISS

magnesium ion transmembrane transporter activity (molecular function, GO:0015095)
- ZDHHC13: enables, ISS
- MMGT1: enables, ISS
- MRS2: enables, ISS

magnesium:sodium antiporter activity (molecular function, GO:0061768)
- SLC41A1: enables, ISS

malate transmembrane transporter activity (molecular function, GO:0015140)
- UCP2: enables, ISS

manganese ion binding (molecular function, GO:0030145)
- MPPED2: enables, ISS
- IMPA1: enables, ISS
- POMGNT1: enables, ISS
- MPPE1: enables, ISS
- ATP2C1: enables, ISS

manganese ion transmembrane transporter activity (molecular function, GO:0005384)
- SLC39A14: enables, ISS

mannokinase activity (molecular function, GO:0019158)
- HK1: enables, ISS

mannosyltransferase activity (molecular function, GO:0000030)
- DPY19L3: enables, ISS

mechanosensitive monoatomic ion channel activity (molecular function, GO:0008381)
- TMEM63A: enables, ISS

medium-chain fatty acid-CoA ligase activity (molecular function, GO:0031956)
- ACSF2 (Medium-chain acyl-CoA ligase ACSF2, mitochondrial): enables, ISS
- ACSS3: enables, ISS
- ACSL3: enables, ISS
- ACSM3: enables, ISS

medium-chain fatty aldehyde dehydrogenase (NAD+) activity (molecular function, GO:0052814)
- ALDH3A2: enables, ISS

membrane bending activity (molecular function, GO:0180020)
- OPA1: enables, ISS

membrane insertase activity (molecular function, GO:0032977)
- MTCH2: enables, ISS
- COX18: enables, ISS
- EMC4: contributes to, ISS
- EMC1: contributes to, ISS
- EMC3: contributes to, ISS
- MMGT1: contributes to, ISS
- EMC2: contributes to, ISS

metal ion binding (molecular function, GO:0046872)
- HMGCL: enables, ISS
- RPE: enables, ISS

metal-dependent deubiquitinase activity (molecular function, GO:0140492)
- BRCC3: enables, ISS

metalloaminopeptidase activity (molecular function, GO:0070006)
- DKFZp469K101: enables, ISS

metallodipeptidase activity (molecular function, GO:0070573)
- CNDP2: enables, ISS
- CPQ: enables, ISS

metalloendopeptidase activity (molecular function, GO:0004222)
- MMP14: enables, ISS
- PMPCB: enables, ISS
- MME: enables, ISS
- PITRM1: enables, ISS

metalloendopeptidase inhibitor activity (molecular function, GO:0008191)
- TIMP1: enables, ISS

metallopeptidase activity (molecular function, GO:0008237)
- BRCC3: enables, ISS
- ADAMTS4 (A disintegrin and metalloproteinase with thrombospondin motifs 4): enables, ISS

methenyltetrahydrofolate cyclohydrolase activity (molecular function, GO:0004477)
- MTHFD1: enables, ISS

methionine adenosyltransferase activity (molecular function, GO:0004478)
- MAT2A: enables, ISS

methionyl-initiator methionine tRNA binding (molecular function, GO:1990856)
- EIF2S3: enables, ISS

methyl-CpG binding (molecular function, GO:0008327)
- WDR77: enables, ISS
- PRMT5: enables, ISS
- CXXC5: enables, ISS

methyl/ethyl malonyl-CoA decarboxylase activity (molecular function, GO:0004492)
- ECHDC1: enables, ISS

methylenetetrahydrofolate dehydrogenase (NADP+) activity (molecular function, GO:0004488)
- MTHFD1: enables, ISS

methylglyoxal reductase (NADPH) (acetol producing) activity (molecular function, GO:1990002)
- AKR1A1: enables, ISS

methylglyoxal synthase activity (molecular function, GO:0008929)
- TPI1: enables, ISS

methylmalonyl-CoA mutase activity (molecular function, GO:0004494)
- MMUT: enables, ISS

methyltransferase cap1 activity (molecular function, GO:0004483)
- CMTR1: enables, ISS

methyltransferase cap2 activity (molecular function, GO:0120550)
- CMTR2: enables, ISS

miRNA binding (molecular function, GO:0035198)
- HNRNPA2B1: enables, ISS
- FMR1: enables, ISS
- PNPT1: enables, ISS

microtubule binding (molecular function, GO:0008017)
- FGF13: enables, ISS
- SAXO6: enables, ISS
- CCDC181: enables, ISS
- MAP7D2: enables, ISS
- CHP1: enables, ISS
- SBDS: enables, ISS
- GAPDH: enables, ISS
- SGIP1: enables, ISS
- CLIP3: enables, ISS
- ZNF207: enables, ISS
- BIRC5: enables, ISS
- CCDC66: enables, ISS
- FMR1: enables, ISS
- REEP4: enables, ISS
- ARL3: enables, ISS

microtubule motor activity (molecular function, GO:0003777)
- KIF3A: enables, ISS
- KIF5A: enables, ISS

microtubule plus-end binding (molecular function, GO:0051010)
- MAPRE1: enables, ISS

molecular adaptor activity (molecular function, GO:0060090)
- LAMTOR1: contributes to, ISS
- LAMTOR4: contributes to, ISS
- TBC1D31: enables, ISS
- LAMTOR3: contributes to, ISS

molecular condensate scaffold activity (molecular function, GO:0140693)
- G3BP2: enables, ISS
- FMR1: enables, ISS
- G3BP1: enables, ISS

molecular function inhibitor activity (molecular function, GO:0140678)
- BEX4: enables, ISS

molecular_function (molecular function, GO:0003674)
- DKFZp469D1917: enables, ND
- FLYWCH2: enables, ND

molybdopterin synthase activity (molecular function, GO:0030366)
- MOCS2: contributes to, ISS; enables, ISS

monoacylglycerol lipase activity (molecular function, GO:0047372)
- ABHD16A: enables, ISS

monoamine oxidase activity (molecular function, GO:0097621)
- MAOA: enables, ISS
- MAOB: enables, ISS

monoamine transmembrane transporter activity (molecular function, GO:0008504)
- SLC22A2: enables, ISS

monoatomic anion channel activity (molecular function, GO:0005253)
- PANX1: enables, ISS

monoatomic anion:monoatomic cation symporter activity (molecular function, GO:0015296)
- SLC39A14: enables, ISS

mycophenolic acid acyl-glucuronide esterase activity (molecular function, GO:0102390)
- ABHD10: enables, ISS

myosin phosphatase activity (molecular function, GO:0017018)
- PPP1CB: enables, ISS

myosin-light-chain-phosphatase activity (molecular function, GO:0050115)
- PPP1CB: enables, ISS

neuregulin binding (molecular function, GO:0038132)
- ERBB3 (Receptor tyrosine-protein kinase erbB-3): enables, ISS

neurexin family protein binding (molecular function, GO:0042043)
- CLSTN3: enables, ISS

neurotransmitter transmembrane transporter activity (molecular function, GO:0005326)
- SLC22A2: enables, ISS

neutral L-amino acid transmembrane transporter activity (molecular function, GO:0015175)
- SLC6A19: enables, ISS
- SLC7A8: enables, ISS

neutral L-amino acid:sodium symporter activity (molecular function, GO:0005295)
- SLC38A4: enables, ISS
- SLC6A15: enables, ISS
- SLC38A1: enables, ISS

nickel cation binding (molecular function, GO:0016151)
- CDO1: enables, ISS

nicotinamide-nucleotide adenylyltransferase activity (molecular function, GO:0000309)
- NMNAT2: enables, ISS

nicotinate-nucleotide adenylyltransferase activity (molecular function, GO:0004515)
- NMNAT2: enables, ISS

nitric oxide transmembrane transporter activity (molecular function, GO:0030184)
- AQP1: enables, ISS

non-sequence-specific DNA binding, bending (molecular function, GO:0044378)
- H2P3W9 (HMG box domain-containing protein): enables, ISS

nuclear androgen receptor binding (molecular function, GO:0050681)
- DDX5: enables, ISS

nuclear receptor activity (molecular function, GO:0004879)
- NR3C1: enables, ISS

nuclear receptor binding (molecular function, GO:0016922)
- SNW1: enables, ISS

nuclear retinoic acid receptor binding (molecular function, GO:0042974)
- SNW1: enables, ISS

nuclear vitamin D receptor binding (molecular function, GO:0042809)
- SNW1: enables, ISS

nuclease activity (molecular function, GO:0004518)
- DDX1: enables, ISS
- NME2: NOT enables, ISS

nucleoside diphosphate kinase activity (molecular function, GO:0004550)
- AK4: enables, ISS
- NME1: enables, ISS; enables, ISS (has input dTDP(3-); has output dTTP(4-)); enables, ISS (has input UDP(3-); has output UTP(4-))
- NME2: enables, ISS; enables, ISS (has input dTDP(3-); has output dTTP(4-))

nucleoside monophosphate kinase activity (molecular function, GO:0050145)
- AK4: enables, ISS

nucleoside phosphotransferase activity (molecular function, GO:0050146)
- NT5C2: enables, ISS; enables, ISS (has input cytidine 5'-monophosphate(2-); has input inosine); enables, ISS (has input adenosine 5'-monophosphate(2-); has input inosine)

nucleoside triphosphate adenylate kinase activity (molecular function, GO:0046899)
- AK3: enables, ISS

nucleoside triphosphate diphosphatase activity (molecular function, GO:0047429)
- ENPP3: enables, ISS
- DHX9: enables, ISS

nucleosomal DNA binding (molecular function, GO:0031492)
- LOC100450433: enables, ISS

nucleosome binding (molecular function, GO:0031491)
- DNTTIP1: enables, ISS

nucleotide binding (molecular function, GO:0000166)
- ORC4: enables, ISS
- TRIB2: NOT enables, ISS
- CHFR: enables, ISS

nucleotide-sugar transmembrane transporter activity (molecular function, GO:0005338)
- SLC35D2: enables, ISS

nucleotidyltransferase activity (molecular function, GO:0016779)
- NUDT5: enables, ISS

oligosaccharide binding (molecular function, GO:0070492)
- LOXL2: enables, ISS

omega-amidase activity (molecular function, GO:0050152)
- NIT2: enables, ISS

ornithine decarboxylase activator activity (molecular function, GO:0042978)
- AZIN1: enables, ISS

ornithine decarboxylase inhibitor activity (molecular function, GO:0008073)
- OAZ2: enables, ISS

orotate phosphoribosyltransferase activity (molecular function, GO:0004588)
- UMPS: enables, ISS

orotidine-5'-phosphate decarboxylase activity (molecular function, GO:0004590)
- UMPS: enables, ISS

osmolarity-sensing monoatomic cation channel activity (molecular function, GO:1990760)
- TMEM63A: enables, ISS

outward rectifier potassium channel activity (molecular function, GO:0015271)
- KCNK2: enables, ISS

oxaloacetate decarboxylase activity (molecular function, GO:0008948)
- FAHD1: enables, ISS

oxaloacetate tautomerase activity (molecular function, GO:0050163)
- FAHD1: enables, ISS

oxaloacetate transmembrane transporter activity (molecular function, GO:0015131)
- UCP2: enables, ISS

oxidative RNA demethylase activity (molecular function, GO:0035515)
- JMJD6: enables, ISS
- FTO: enables, ISS

oxidative phosphorylation uncoupler activity (molecular function, GO:0017077)
- SLC25A5: enables, ISS

oxidoreductase activity, acting on NAD(P)H, quinone or similar compound as acceptor (molecular function, GO:0016655)
- AKR1C3: enables, ISS

oxidoreductase activity, acting on a sulfur group of donors, disulfide as acceptor (molecular function, GO:0016671)
- DNAJC10: enables, ISS

oxidoreductase activity, acting on paired donors, with incorporation or reduction of molecular oxygen, reduced flavin or flavoprotein as one donor, and incorporation of one atom of oxygen (molecular function, GO:0016712)
- CYP1A2: enables, ISS

oxidoreductase activity, acting on the CH-OH group of donors, NAD or NADP as acceptor (molecular function, GO:0016616)
- PRXL2B: enables, ISS; enables, ISS PMID:18006499

oxoglutarate dehydrogenase (succinyl-transferring) activity (molecular function, GO:0004591)
- OGDHL: enables, ISS
- OGDH: enables, ISS

oxysterol binding (molecular function, GO:0008142)
- INSIG2: enables, ISS
- CAV1: enables, ISS
- VMA12: enables, ISS

p53 binding (molecular function, GO:0002039)
- PSME3: enables, ISS
- DAZAP2: enables, ISS
- BRD7: enables, ISS

pH-gated chloride channel activity (molecular function, GO:0061797)
- PACC1: enables, ISS

palmitoyl-(protein) hydrolase activity (molecular function, GO:0008474)
- DESI2: enables, ISS
- LYPLAL1: enables, ISS
- ABHD10: enables, ISS
- LYPLA1: enables, ISS

palmitoyltransferase activity (molecular function, GO:0016409)
- ZDHHC6: enables, ISS
- ZDHHC5: enables, ISS
- ZDHHC13: enables, ISS

parathyroid hormone receptor activity (molecular function, GO:0004991)
- PTH1R: enables, ISS

pattern recognition receptor activity (molecular function, GO:0038187)
- TRIM5: enables, ISS

peptidase activity (molecular function, GO:0008233)
- CAPN1: enables, ISS
- PREPL: enables, ISS
- TPP1: enables, ISS
- ADAMTS4: enables, ISS

peptide 2-hydroxyisobutyryltransferase activity (molecular function, GO:0106226)
- KAT5: enables, ISS

peptide binding (molecular function, GO:0042277)
- MME: enables, ISS

peptide butyryltransferase activity (molecular function, GO:0140065)
- KAT5: enables, ISS

peptide crotonyltransferase activity (molecular function, GO:0140064)
- KAT5: enables, ISS

peptide hormone binding (molecular function, GO:0017046)
- PTH1R: enables, ISS

peptide lactyltransferase (ATP-dependent) activity (molecular function, GO:0141207)
- AARS1: enables, ISS

peptide lactyltransferase (CoA-dependent) activity (molecular function, GO:0120300)
- KAT5: enables, ISS

peptide-methionine (R)-S-oxide reductase activity (molecular function, GO:0033743)
- MSRB1: enables, ISS

peptidyl-cysteine S-nitrosylase activity (molecular function, GO:0035605)
- GAPDH: enables, ISS

peptidyl-lysine 5-dioxygenase activity (molecular function, GO:0070815)
- JMJD6: enables, ISS

peptidyl-lysine N6-myristoyltransferase activity (molecular function, GO:0018030)
- NMT1: enables, ISS

peptidyl-proline 3-dioxygenase activity (molecular function, GO:0031544)
- OGFOD1: enables, ISS

peptidyl-proline dioxygenase activity (molecular function, GO:0031543)
- OGFOD1: enables, ISS

peptidyl-prolyl cis-trans isomerase activity (molecular function, GO:0003755)
- PPIE: enables, ISS
- FKBP14 (Peptidyl-prolyl cis-trans isomerase FKBP14): enables, ISS
- PPWD1 (Peptidylprolyl isomerase domain and WD repeat-containing protein 1): enables, ISS
- FKBP5: enables, ISS

peroxidase activity (molecular function, GO:0004601)
- SESN2: enables, ISS

phenylacetaldehyde dehydrogenase (NAD+) activity (molecular function, GO:0008957)
- ALDH2: enables, ISS

phenylalanine-tRNA ligase activity (molecular function, GO:0004826)
- FARSB: enables, ISS
- FARSA: enables, ISS

phenylserine aldolase activity (molecular function, GO:0050179)
- SHMT1: enables, ISS

phosphatase activity (molecular function, GO:0016791)
- ACP3: enables, ISS
- DUSP3: enables, ISS
- DUSP18: enables, ISS
- PPP1CB: enables, ISS
- SACM1L: enables, ISS

phosphate ion binding (molecular function, GO:0042301)
- SLC34A2: enables, ISS

phosphate ion uniporter activity (molecular function, GO:0140787)
- UCP2: enables, ISS

phosphate:proton symporter activity (molecular function, GO:0015317)
- SLC25A3: enables, ISS

phosphatidate cytidylyltransferase activity (molecular function, GO:0004605)
- DKFZp459A2126: enables, ISS

phosphatidic acid binding (molecular function, GO:0070300)
- OPA1: enables, ISS

phosphatidylcholine binding (molecular function, GO:0031210)
- RPE65: enables, ISS

phosphatidylcholine lysophospholipase A1 activity (molecular function, GO:0004622)
- LYPLA1: enables, ISS
- PNPLA6: enables, ISS
- PLA2G4A: enables, ISS

phosphatidylinositol 3-kinase inhibitor activity (molecular function, GO:0141039)
- WDR91: enables, ISS
- PIK3IP1: enables, ISS

phosphatidylinositol binding (molecular function, GO:0035091)
- SNX16: enables, ISS
- SNX4: enables, ISS
- SNX17: enables, ISS
- FCHO2: enables, ISS
- MTM1: enables, ISS
- SNX1: enables, ISS

phosphatidylinositol phosphate binding (molecular function, GO:1901981)
- RNF34: enables, ISS

phosphatidylinositol phospholipase C activity (molecular function, GO:0120548)
- PLCD4: enables, ISS

phosphatidylinositol transfer activity (molecular function, GO:0008526)
- PITPNB: enables, ISS

phosphatidylinositol-3,4,5-trisphosphate binding (molecular function, GO:0005547)
- MAPKAP1: enables, ISS

phosphatidylinositol-3,4-bisphosphate 4-phosphatase activity (molecular function, GO:0016316)
- INPP4B: enables, ISS

phosphatidylinositol-3,5-bisphosphate 3-phosphatase activity (molecular function, GO:0052629)
- MTMR2: enables, ISS
- MTM1: enables, ISS

phosphatidylinositol-3,5-bisphosphate binding (molecular function, GO:0080025)
- CLVS1: enables, ISS
- WDR45B: enables, ISS
- SNX3: enables, ISS

phosphatidylinositol-3-phosphate binding (molecular function, GO:0032266)
- TECPR1: enables, ISS
- WDR45B: enables, ISS
- SNX4: enables, ISS
- SNX3: enables, ISS
- PLA2G4A: enables, ISS

phosphatidylinositol-3-phosphate phosphatase activity (molecular function, GO:0004438)
- MTMR2: enables, ISS
- SACM1L: enables, ISS
- MTM1: enables, ISS
- MTMR7: enables, ISS

phosphatidylinositol-4,5-bisphosphate binding (molecular function, GO:0005546)
- ALOX15: enables, ISS
- FCHO2: enables, ISS

phosphatidylinositol-4,5-bisphosphate phospholipase C activity (molecular function, GO:0004435)
- PLCB1 (1-phosphatidylinositol 4,5-bisphosphate phosphodiesterase): enables, ISS
- PLCD4: enables, ISS

phosphatidylinositol-4-phosphate binding (molecular function, GO:0070273)
- SNX3: enables, ISS
- PLA2G4A: enables, ISS

phosphatidylinositol-4-phosphate phosphatase activity (molecular function, GO:0043812)
- SACM1L: enables, ISS

phosphatidylinositol-5-phosphate binding (molecular function, GO:0010314)
- SNX3: enables, ISS
- PLA2G4A: enables, ISS

phosphatidylserine binding (molecular function, GO:0001786)
- RPE65: enables, ISS
- CPNE6: enables, ISS
- FCHO2: enables, ISS

phosphatidylserine decarboxylase activity (molecular function, GO:0004609)
- PISD: enables, ISS

phosphatidylserine lysophospholipase A1 activity (molecular function, GO:0120560)
- PLA1A: enables, ISS

phosphatidylserine-phosphatidylinositol-4-phosphate exchange activity (molecular function, GO:0160270)
- OSBPL9: enables, ISS

phosphodiesterase I activity (molecular function, GO:0004528)
- ENPP3: enables, ISS

phosphoenolpyruvate carboxykinase (GTP) activity (molecular function, GO:0004613)
- PCK1: enables, ISS

phosphoglucomutase activity (molecular function, GO:0004614)
- PGM2: enables, ISS

phosphoglycerate kinase activity (molecular function, GO:0004618)
- PGK1: enables, ISS

phosphoglycerate mutase activity (molecular function, GO:0004619)
- PGAM1: enables, ISS

phospholipase binding (molecular function, GO:0043274)
- PLA2R1: enables, ISS

phospholipid binding (molecular function, GO:0005543)
- Pacsin1: enables, ISS
- ARL6: enables, ISS
- SGIP1: enables, ISS
- DKFZp469A0126: enables, ISS

phospholipid scramblase activity (molecular function, GO:0017128)
- VMP1: enables, ISS (has input 1,2-diacyl-sn-glycero-3-phosphocholine; has input 1,2-diacyl-sn-glycero-3-phosphoethanolamine zwitterion; part of phospholipid translocation; positively regulates autophagosome assembly)
- SERINC3: enables, ISS
- CLPTM1L: enables, ISS
- ATG9A: enables, ISS (has input 1,2-diacyl-sn-glycero-3-phosphocholine; has input 3-sn-phosphatidyl-L-serine(1-); has input 1,2-diacyl-sn-glycero-3-phosphoethanolamine zwitterion; part of phospholipid translocation; positively regulates autophagosome assembly); enables, ISS (has input 1,2-diacyl-sn-glycero-3-phosphocholine; has input 1,2-diacyl-sn-glycero-3-phosphoethanolamine zwitterion; has input 3-sn-phosphatidyl-L-serine(1-); positively regulates autophagosome assembly; part of phospholipid translocation)
- TMEM41B: enables, ISS (part of phospholipid translocation; has input 1,2-diacyl-sn-glycero-3-phosphocholine; has input 3-sn-phosphatidyl-L-serine(1-); has input 1,2-diacyl-sn-glycero-3-phosphoethanolamine zwitterion; has input cholesterol); enables, ISS (has input 1,2-diacyl-sn-glycero-3-phosphocholine; part of phospholipid translocation; occurs in endoplasmic reticulum membrane; occurs in endomembrane system); enables, ISS (has input 1,2-diacyl-sn-glycero-3-phosphocholine; has input 1,2-diacyl-sn-glycero-3-phosphoethanolamine zwitterion; positively regulates autophagosome assembly; part of phospholipid translocation)

phospholipid transfer activity (molecular function, GO:0120014)
- ESYT1: enables, ISS

phosphopentomutase activity (molecular function, GO:0008973)
- PGM2: enables, ISS

phosphoprotein binding (molecular function, GO:0051219)
- LRP11 (Low-density lipoprotein receptor-related protein 11): enables, ISS

phosphoprotein phosphatase activity (molecular function, GO:0004721)
- MTM1: enables, ISS

phosphopyruvate hydratase activity (molecular function, GO:0004634)
- ENO1: enables, ISS

phosphoribosylaminoimidazole carboxylase activity (molecular function, GO:0004638)
- PAICS: enables, ISS

phosphoribosylaminoimidazolecarboxamide formyltransferase activity (molecular function, GO:0004643)
- ATIC: enables, ISS

phosphoribosylaminoimidazolesuccinocarboxamide synthase activity (molecular function, GO:0004639)
- PAICS: enables, ISS

phosphoric diester hydrolase activity (molecular function, GO:0008081)
- MPPED2: enables, ISS
- ENPP6: enables, ISS
